GO term: spore germination
Species: Saccharomyces cerevisiae S288C
Database: Gene Ontology annotations
Description: The physiological and developmental changes that occur in a spore following release from dormancy up to the earliest signs of growth (e.g. emergence from a spore wall).
Identifier: GO:0009847
Parent terms: is a cellular developmental process
Aspect: biological process
Evidence codes: IMP mutant phenotype

Genes annotated directly (1):
- UME6 (DNA-binding transcriptional regulator UME6): involved in, IMP PMID:21059190
